Nephron progenitor cell, Fetal kidney
Mus musculus, CellMarker 2.0

Papers: Single-cell transcriptomics reveals gene expression dynamics of human fetal kidney development. PLoS biology 2019 (PMID 30789893)
Tissue: Fetal kidney
Condition: normal

Marker genes (14):
- Cited1 (Cbp/p300-interacting transactivator with Glu/Asp-rich carboxy-terminal domain 1): experiment (PMID 30789893)
- Col2a1 (collagen, type II, alpha 1): experiment (PMID 30789893)
- Crabp2 (cellular retinoic acid binding protein II): experiment (PMID 30789893)
- Etv4 (ets variant 4): experiment (PMID 30789893)
- Eya1 (EYA transcriptional coactivator and phosphatase 1): experiment (PMID 30789893)
- Gdnf (glial cell line derived neurotrophic factor): experiment (PMID 30789893)
- Hes1 (hes family bHLH transcription factor 1): experiment (PMID 30789893)
- Itga8 (integrin alpha 8): experiment (PMID 30789893)
- Lef1 (lymphoid enhancer binding factor 1): experiment (PMID 30789893)
- Meox1 (mesenchyme homeobox 1): experiment (PMID 30789893)
- Osr1 (odd-skipped related transcription factor 1): experiment (PMID 30789893)
- Sall1 (spalt like transcription factor 1): experiment (PMID 30789893)
- Six1 (sine oculis-related homeobox 1): experiment (PMID 30789893)
- Six2 (sine oculis-related homeobox 2): experiment (PMID 30789893)
